GO term: response to superoxide
Species: Caenorhabditis elegans
Database: Gene Ontology annotations
Description: Any process that results in a change in state or activity of a cell or an organism (in terms of movement, secretion, enzyme production, gene expression, etc.) as a result of a superoxide stimulus. Superoxide is the anion, oxygen-, formed by addition of one electron to dioxygen (O2) or any compound containing the superoxide anion.
Identifier: GO:0000303
Parent terms: is a response to oxygen radical
Child terms with annotated genes: cellular response to superoxide (6)
Aspect: biological process
Evidence codes: IEP expression pattern; IMP mutant phenotype

Genes annotated directly (9):
- eat-3 (Dynamin-like GTPase OPA1, mitochondrial): involved in, IMP PMID:18454199
- frh-1 (Frataxin, mitochondrial): involved in, IMP PMID:15771615
- gcs-1 (Glutamate--cysteine ligase): involved in, IEP (occurs in intestine) PMID:12869585; IEP (occurs in intestine) PMID:16166371
- gsr-1 (Glutathione reductase, mitochondrial): involved in, IMP PMID:23593298
- gsto-1 (Glutathione transferase omega-1): involved in, IMP PMID:23593298
- pmk-1 (Mitogen-activated protein kinase pmk-1): involved in, IEP PMID:16166371
- rad-8 (Reticulon-4-interacting protein 1, mitochondrial): involved in, IMP PMID:8350650
- sek-1 (Dual specificity mitogen-activated protein kinase kinase sek-1): involved in, IMP PMID:16166371
- skn-1 (BZIP domain-containing protein;Protein skinhead-1): involved in, IEP (occurs in intestine) PMID:12869585; IMP PMID:12869585

Further genes annotated to more specific terms (6):
sod-1 sod-3 sod-5 sod-2 sod-4 prdx-2
